Organism: Caenorhabditis elegans
Source: WormEnrichr library GO Molecular Function AutoRIF Predicted zscore
Set type: genes predicted for the term from their co-expression with genes already linked to it

Genes (200):
ace-2, acy-3, alh-3, alp-1, ampd-1, apa-2, atgp-1, atn-1, bam-2, bar-1, best-14, bli-3, blmp-1, C05D10.4, C14B9.2, C14H10.3, C34F6.10, cdh-1, ceh-18, cor-1, cpna-1, cpna-2, ctsa-2, dapk-1, deb-1,
dec-7, dep-1, dhcr-24, dig-1, dlk-1, dnbp-1, dpf-1, dre-1, dyc-1, dys-1, eef-1A.2, eff-1, egl-10, egl-15, egl-19, egl-8, eps-8, F07A11.4, F09B12.3, F13D2.1, F14B8.5, F21C10.7, F32B5.7, F35H10.10, F36G3.1,
F43B10.1, F54D1.6, F55H12.3, fbxl-4, fdgt-1, fig-1, fln-2, frm-3, frm-5.1, fut-8, gap-1, gas-1, gei-1, gon-1, got-1.2, grh-1, H11E01.3, haf-4, haf-9, hda-4, hif-1, him-4, hir-1, hum-4, hum-6,
ifb-1, ifd-1, ifo-1, ifp-1, inx-1, inx-16, itx-1, jph-1, K02F3.2, K09A9.6, kcc-2, ketn-1, kin-2, kin-29, klp-4, let-2, let-805, lev-10, lim-9, lin-14, lin-2, lrp-1, mans-2, maph-1.1, math-26,
mca-2, mca-3, mct-4, mpz-1, mrp-1, mua-3, mua-6, mup-4, myo-3, ncx-1, ncx-2, nep-2, nep-21, nep-22, nhl-1, nhr-41, nkb-1, nkb-3, nlg-1, nra-4, nrfl-1, oac-46, pan-1, par-1, pat-12,
pat-2, pcp-3, pde-6, pept-1, pes-7, pitp-1, plc-1, pqn-35, prmn-1, ptc-3, ptp-1, ptp-3, ptr-14, pxn-1, R07E3.1, rbc-1, rhgf-1, rig-6, rskn-2, sdha-1, shn-1, slo-1, sma-5, sma-9, smp-2,
soc-2, sorb-1, srlf-32, syg-1, T04B8.5, T12D8.9, T21B6.3, T23F2.2, T28D6.4, tag-278, tax-6, tln-1, tmc-1, tmem-24, tpa-1, trak-1, tub-2, twk-8, tyr-6, unc-13, unc-22, unc-36, unc-43, unc-44, unc-49,
unc-52, unc-53, unc-68, unc-70, unc-73, unc-82, unc-83, unc-89, unc-9, vab-10, vab-19, vha-11, vha-15, vha-16, vha-20, vha-5, W05F2.4, wdr-62, xdh-1, Y43F4A.1, Y54F10AM.8, Y64G10A.7, ZC190.4, zfh-2, zoo-1

Gene list: metalloendopeptidase activity (GO:0004222)
